Organism: Homo sapiens
Source: Enrichr library Rummagene transcription factors
Set type: gene sets mined from supplementary tables of open-access papers
Resource: https://rummagene.com/

Genes (272):
ABCD3, ABCG4, ABL1, ABRAXAS1, ABTB3, ACBD6, ACSL3, AFG1L, AGO1, AGRN, ANGPTL6, ANKRD46, ANKRD50, AP4B1, APIP, APOO, APPL2, ARF6, ARHGEF12, ARID4B, ARIH1, ARL4A, ARL6IP1, ARMH4, ATMIN,
ATOSA, ATP5MC1, BABAM2, BAMBI, C2CD5, CAPN2, CCDC126, CCDC138, CCDC83, CCT6A, CD164, CD244, CD46, CDC14B, CDC14C, CDC37, CEP126, CFAP20, CFL1, CHD1L, CHURC1-FNTB, CLDN1, CLIP4, CNNM3, CNOT7,
CNPY1, CNTN3, COX14, CPEB3, CPOX, CRISP2, CRKL, CRY1, CRYBG1, CTCFL, DNAH9, DNAJB9, DOP1A, DTWD1, DTWD2, DYNC2I1, EEF1E1, EFCAB12, EFNB2, EHBP1, EIF2B2, ESM1, FAM237B, FAR1, FBRS,
FBXO34, FBXO43, FGF12, FGF5, FNBP4, FNTB, FOXA2, FOXRED1, FRG1, FRMD5, G3BP1, GARS1, GAS2L3, GBE1, GEMIN5, GGPS1, GINM1, GLDC, GSTCD, HERPUD2, HOOK2, HS3ST2, HSF2BP, ID1, ING4,
INTS12, IQCK, IZUMO4, KCNH1, KCNMB3, KCTD8, KGD4, KIAA1671, KIF20B, KLF16, KLHL15, KLHL2, KNOP1, KRTCAP3, LCA5, LCLAT1, LINGO1, LIPA, LIPT1, LSG1, LSM11, MAP2K1, MARCHF5, MARCHF7, MAT2A,
MATCAP1, MCPH1, MICU3, MOB3B, MRPL38, MRPS24, MTMR3, MTMR9, MTRES1, MUS81, MUTYH, MXD1, NCBP1, NCBP3, NDUFAF4, NEK8, NELL2, NEO1, NETO2, NFE2, NIPBL, NKX2-5, NOM1, NR6A1, NUCKS1,
OGDH, P3H1, PAICS, PAPOLG, PCBP2, PCSK2, PDE4A, PDHX, PDS5A, PHLDA1, PHTF1, PIGC, PKN3, PLA2G5, PLCL2, PLEKHO1, PLOD2, PLPP1, POLD2, PPAN, PPAN-P2RY11, PPAT, PPP1R3B, PPP4R3B, PPTC7,
PRKAA2, PRKAG2, PRR14L, PRR15, PSMD6, PTBP1, R3HDML, RAB3A, RAD52, RAF1, RALA, RARRES1, RASSF9, RBBP6, RDM1, REPS1, RETREG3, RFC4, RHPN1, RIPPLY2, RMI1, RNF139, RNF14, RP9, RPIA,
RPL5, RPS4X, RRP1B, SAP30L, SCAI, SCNN1G, SEL1L, SETX, SH3GLB1, SHKBP1, SIMC1, SLC25A38, SLC71A1, SLC7A7, SNX19, SNX3, SOWAHA, SPAG4, SPATA18, SPATA24, SPATA2L, SPTY2D1, SRP14, SRPRA, ST13,
ST13P4, ST13P5, STK31, STOM, STXBP3, SUOX, SYBU, TARS3, TCAF1, TCF7L1, TEX30, TLCD1, TMA16, TMEM170A, TMEM208, TMEM44, TMPO, TNIP2, TOM1L1, TRMO, TRPA1, TRPC4AP, TSHR, TSTD2, TUBG1,
TUSC1, TYSND1, UACA, UAP1, USP32, USP6, VIPAS39, VPS37A, VSX2, WDFY2, WDR26, XBP1, XPNPEP3, XPO1, YARS1, YWHAQ, ZDHHC9, ZNF292, ZNF3, ZNF335, ZNF786, ZNRF2

Gene set: PMC7498599-41467 2020 18508 MOESM11 ESM.xlsx-2cell CTCF-Unnamed 1 CTCF
Study: PMC7498599
